Transcription factor: Foxb1 (forkhead box B1)
Species: Mus musculus
Database: DoRothEA, low-confidence levels D and E
Confidence scale: A (highest, curated) to E (lowest, predicted from motifs or co-expression)

Confidence E, positive mode of regulation (398):
Tax1bp1, Satb2, Bsx, Rcc1l, Zfp108, Plgrkt, Dnajc16, Tas2r109, Nt5c3, Zfp738, Npepps, Mtfr1l, Anapc5, Evi2, Dgkh, Cnrip1, Gtf2f2, Araf, Phc2, Arhgap32, Actrt3, Lactb2, Adgrv1, Mybpc1, Zfhx4,
Zfp457, Evi2b, Casp1, Cep290, Wrn, Sin3b, Ndufa6, Dhx15, Chchd3, Slc12a1, Chd2, Eif2ak4, Ctxn2, Nbas, Mid1, Ldb2, Cspp1, Picalm, Zfp595, Bola1, Stox2, Cobll1, Dnase2b, Or6n2, Usp43,
Or52j3, Rbfox2, Mcm9, Or51i2, Tlk1, Serpina10, Plekhg6, Ssbp1, Gys1, Gfra4, Htr4, Pja1, Tmem220, Bclaf1, Sucnr1, Gon4l, Sbno1, Frmd4b, Palld, Marchf7, Pakap, Rnf14, Sla, Psen2, Ackr4,
Fam193b, Adpgk, Dicer1, Zfp462, Zfp109, Kmt2e, Ryr2, Mtnr1b, Zfp592, Zeb2, Catsper3, Zfp2, Hmbox1, Sox5, Stard13, Tas2r110, Ttc29, Armc8, Tln2, Kank1, Nup98, Rorc, Oma1, Slc36a4, Prrg4,
Btbd8, Spg11, Tas2r116, Anxa10, Col1a2, Dst, Ccdc82, Trmt9b, Efcab11, Fam149b, Mios, Csl, Fbxl4, Mef2a, Dlgap3, Tas2r115, Camsap2, Tfpi, Zfp114, Osbpl6, Fam98a, Fosl2, Tas2r125, Fabp1, Uty,
Adi1, Zfp334, Tbp, Cimip2a, Wdr36, Cds1, Ncam2, Or7a42, Tubgcp4, Ahi1, Grpr, Papolg, Ints8, Lama4, Arl5a, Malrd1, Or52e8, Fis1, Pak3, Ankub1, Tas2r117, Ttll12, Cdh12, Gtf3c3, Pola2,
Srpk2, Or4c12b, Erg, Tspan18, Rgsl1, Spty2d1, Fam170b, Cplane1, Serpine2, Nadk2, Zfp449, Mepe, Zfp385b, Lrrd1, Hmgn3, Noto, Cs, Fastkd1, Syne1, Kpna1, Txn2, Sult1e1, Sidt1, Ston1, Paxip1,
Acp3, Sdr9c7, Tmod3, Adgrf3, Lhfpl5, Or1m1, Usf1, Ythdc2, Usp33, Ewsr1, Erp27, Kctd3, Ccdc91, Pcdhb19, Rfx3, Efl1, Zfp93, Enpep, Hk1, Or51s1, Zfp953, Ccdc85a, Kcns3, Ncoa6, Pan3,
Cdh10, Pam, Vps13b, Pcnx1, Mindy4, Mrpl16, Hmgcl, Arhgap24, Phip, Mitf, Specc1l, Heph, Uap1, Ntsr2, Wdr27, Fchsd2, Sun1, Nipal2, Hpf1, Ppfia2, Or4c12, Peli2, Ehd2, Il22ra1, St7,
Cnot1, Bdh1, Jam3, Tmcc3, Narf, Slc25a30, Agmo, Phtf2, Clrn3, Zpld1, Ak3, Ccdc88a, Rnf7, Alas2, Bex1, Mthfd2, Rims2, Ets1, Fry, Aunip, Pcm1, Sfpq, Ppp2r5d, Lrpprc, F10,
Aacs, Ccdc178, Zfp235, Agxt2, Cep15, Or52e8b, Fgfbp1, Ankrd10, Acbd7, Colec11, Cdkl3, Mycbp2, Aldh4a1, Fam243, Robo1, Maip1, Or2a12, Grip1, Nmd3, Cntnap3, Pgm3, Lmntd1, Neb, Zfp941, Cdkn2d,
Gzma, Fsip2, Psmd5, Or7a40, Alg1, Hrh1, Crb1, Tas2r123, Cflar, Hnrnpu, Hadh, Arsb, Gucy2e, Pbld1, Txnrd1, Htatsf1, H2bc18, Abca5, Mctp1, Pkp4, Usp22, Tas2r113, Sdk1, Adam17, Or5k1b,
Tbc1d23, Dmbt1, Zfp532, Armc2, Prrc2c, Trio, Get4, Tdp1, Lipi, Frmd6, Tnpo1, Tmem53, Yipf4, Enam, Mansc4, Hyal1, Galnt13, Atp1b2, Sh3d19, Srd5a3, Yif1b, Cfap91, Ankrd17, Agtpbp1, Tas2r129,
Med15, Rgs4, Frg2f1, Plch1, Atr, Prps2, Tas2r140, Rslcan18, Cyc1, Icos, Pbld2, Sp110, Neurl1a, E2f4, Hmgcr, Mbd5, Stt3a, Cep112, Cables1, Rsph10b, H2-Eb2, Aasdhppt, Crp, Tas2r103, Fryl,
Pacrg, D7Ertd443e, Hexb, Dnah1, Dgkb, Zfp11, Saxo5, Slc8a1, Ruvbl2, Sycp2l, Efcab14, Lca5l, Skap2, Or7a36, Dydc2, Or5k1, Pde7a, Fam169a, Egfr, Adgra1, Bex2, Rnf217, Tfap2d, Pdlim3, Or5b21,
Or7a38, Pigs, Ndst1, Jmy, Nfatc3, Tmem165, Patj, Kit, Tmcc2, Tsc22d1, Micos10, Cfap206, Lrrc37a, Shld2, Fkbp15, H3f3b, Map3k2, Mettl27, Fzd6, Zbtb11, Nipsnap3b, Or2l5, Atxn3
